regulation of kinetochore assembly
Macaca mulatta, Gene Ontology annotations

Any process that modulates the rate, frequency, or extent of kinetochore assembly, the aggregation, arrangement and bonding together of a set of components to form the kinetochore, a multisubunit complex that is located at the centromeric region of DNA and provides an attachment point for the spindle microtubules.

Identifier: GO:0090234
Parent terms: is a regulation of chromosome organization; is a regulation of protein-containing complex assembly; is a regulation of organelle assembly
Regulates: regulates kinetochore assembly
Aspect: biological process
Evidence codes: IBA biological aspect of ancestor; IEA electronic annotation

Genes annotated directly (3):
- RNF4 (ring finger protein 4): involved in, IEA
- SENP6 (SUMO specific peptidase 6): involved in, IBA; IEA
- TRAPPC12 (trafficking protein particle complex subunit 12): involved in, IEA
